Organism: Homo sapiens
Source: Harmonizome dataset DepMap CRISPR Gene Dependency
Set type: cell line
Association: gene-cell line associations by sensitivity of cell line to gene knockdown
Measurement: relative cell proliferation

Genes (911):
RCOR3, MAFB, ANKRD55, BATF2, SVEP1, C9orf40, SLC38A5, LRP10, METTL22, PSKH1, BIRC3, ASB9, ADAMTS19, CDH19, COPS7B, ZBED4, DYRK3, PTX3, RGS22, SIK3, TMCC2, NFKB1, GNA11, SLC45A3, RELB,
STK17B, APTX, RAP1GAP, PRDM1, PHLDB1, CTBP1, PLEKHA4, TPSG1, OCLN, SERTAD2, ANKRD37, NR3C2, NCOA2, ROCK2, C11orf58, TRIB1, APOA1, CHRNA5, ADIPOR2, IKZF3, PLOD2, ALG9, ALG3, SLAMF8, ELL2,
IPMK, H1-5, WDR11, BLOC1S1, PIK3R1, TGFB1, ATP6V0E2, KRTAP22-1, TCF3, ARID3B, ARHGAP45, MEF2C, ITPA, PIM2, SULF1, PLEKHO1, SEZ6L2, NUB1, NFKB2, PIK3IP1, ATP2A1, GHDC, CRYBB3, ACP2, MARVELD2,
DAAM2, CMTM7, NRIP2, TGIF2, HTR1D, MAPK6, PRMT9, FBXO32, RCCD1, ARHGAP22, DGAT2, PPM1F, GRIN1, DSC3, ZBTB1, CCL25, VAPA, FAM167B, IKBKB, KRT25, SEMA6B, OR51T1, TPRX1, STT3B, MBD2,
AGGF1, MPDU1, NOTCH3, AAR2, PNMA3, SLCO2B1, DOCK3, TRIM71, B3GALNT2, PRXL2A, CNBP, NFKBIA, IRS1, SEL1L, PHLDA3, FNIP1, SMAD7, POU2AF1, DDHD1, MGAT5B, PAPLN, CD109, CHUK, ETV1, SYT17,
SAPCD1, SPATC1L, ARMCX6, SLC30A10, OR5M8, HLA-DRA, HDAC1, UBALD2, YTHDC2, ST3GAL2, USP48, GTF2H5, NSD3, PDXDC1, TMED6, SERINC5, DYSF, VILL, IGF2, TRIM14, TANC1, TREX1, PITPNB, MED13L, GCLC,
ALAD, TRMT1, KRT34, PDE3B, TNFSF14, SUPT7L, ANP32B, HPS5, ACY3, OAZ1, ENHO, BORCS6, CCDC47, PAEP, BLVRB, CPEB3, NCDN, TMEM54, BRPF3, DND1, MSR1, PPP1R37, PCP2, TAS2R40, DUSP2,
RFX1, PRSS58, CCND2, PAOX, KLF13, PLA2G2E, ESR2, PSMA8, EIPR1, ZBTB38, CDR2, AP3B1, POR, PCDHGB4, CHST12, TINAGL1, MYOZ1, H1-4, STXBP2, SLC22A4, PIGO, NAB2, SND1, CCDC40, ECHDC2,
PNMA6A, VASH1, RAB5IF, ELAVL4, NTAN1, FLCN, PDSS2, MAGIX, RIC8A, DPP9, ZNF384, ACSM3, MAPKAPK5, BHMT, SYTL4, SUV39H1, IRF4, C5orf63, EMC8, TSBP1, TTLL1, TSC1, ZNF653, DDX39A, OR2L13,
KRT5, OR2V1, CYP24A1, CIART, TFPT, SYNPO2, ACSL4, CFAP126, PLEKHA7, GALNT18, SRM, GPCPD1, CCDC170, CPD, NCLN, FABP4, LOXL4, G3BP1, SEC24D, WDR20, PRDM6, ZNF296, HOMEZ, CMTR2, CNTNAP3B,
ARHGAP26, CPA5, BIVM, STK40, NRAS, PDCD1, VENTX, RETN, NXN, TRIM8, IKZF1, GCHFR, EPHX4, ADAMTSL4, GPAA1, WDR37, B4GALNT2, MTA2, PTH, ABCB11, IL27RA, KLHL10, BAG4, SLC37A3, FCRLA,
PLN, PSTPIP2, VPS39, ARMH3, C1QA, TMEM176A, MREG, AZIN1, RGL3, GGT6, ROCK1, COX15, UROS, RBMS2, FCRL5, PLBD2, STX12, PIGK, HLA-DMB, COQ3, HEG1, MAP3K1, MACIR, GIGYF2, DUSP5,
PHF10, LAMP3, ACAA1, ZNF367, NCR3, ZNF597, DPM1, HSP90AB1, CCDC97, CNPY2, PLAC8L1, AVPR1B, PLAAT4, SCO1, TMEM147, RPRD1A, SHKBP1, ATG101, SLC38A7, ENC1, DRAM2, OR5AU1, GDPD2, DGKQ, KCNE5,
LGALS9C, CLSTN1, ROGDI, AGMAT, ZC3H10, GNA13, B4GALT3, PGAP4, EPB42, TFE3, MIA, ZNF165, CENPO, EIF2D, SLC13A3, PAGR1, ILDR2, OR52N2, DAO, GABRB1, HELB, LUZP1, DCAF15, KDM4E, ZNRD2,
ZEB1, ANXA6, FBLN7, GDF3, FAM110D, SPINT1, ROBO3, TMEM35A, EPM2AIP1, CNOT11, DUSP22, CLRN1, CHADL, B3GNT2, RFXANK, MTF1, CRAMP1, SEC14L4, BRME1, IZUMO1, PWWP2A, FRRS1L, PIAS4, DOLPP1, PCDHAC2,
WHR1, MYO1E, AKR7A2, JPH2, RUNX3, DENND2A, IFT27, CEP164, C9orf72, OSR1, NOTCH4, TTLL9, CLEC4G, ATP2C1, OR8B2, LLGL1, OGDHL, COA4, STK11, MMRN1, PXK, EMC6, THAP4, CD27, TMEM87B,
SYT12, TUBB3, SHISAL2B, PLAU, ITPK1, KBTBD8, DXO, ATP6V0D2, ELOA, THOP1, CLEC2L, SNX27, SLC52A2, SH3BP5, MBNL1, MORF4L2, PRRC1, ATXN2L, GJB4, SLC6A4, ZFP42, VAC14, CYP7A1, MTUS2, FAM124A,
ZFP91, OR6C4, LYPLA1, ZBTB10, SPATA31E1, TNF, STXBP1, ABHD16A, C1orf53, COPRS, TRIM3, RNASE11, RAB11FIP4, PPCDC, RSRP1, DPPA2, ALPL, HIF1AN, NUDT1, SMARCD3, SLC35G3, PBRM1, GNG10, TRAF1, FBXO11,
PRKCZ, TMIGD2, SACK1G, FER, PSME2, ARID1A, RPRD2, DPM3, PDS5B, EFCC1, PLPPR2, ADGRA1, KDM1A, ARSA, TXN2, IL19, SEZ6L, HEATR6, FURIN, APOA4, GABRA6, ADAMTS13, AIF1, PTP4A1, TSPAN16,
UBE2G2, UCK1, DET1, EPHB1, DRC10, CTBP2, SQOR, TNS1, RDH5, MED15, LIMK2, TIPE2, PTCH1, TRIM15, DTX1, LRRC28, TOR3A, CCR3, TGM1, CHODL, PAXIP1, SLC25A10, WDR93, SLC20A1, KRTCAP3,
COX16, EZH2, KCNH6, RBBP9, SFT2D3, KDSR, ZNF638, MMAA, ADCY3, UBE3D, PCYT2, BST2, BLOC1S3, NEURL2, MAPKAP1, VPS37C, ATXN7L3, ELF2, CYP2C19, SLC9C2, ALKBH8, SEPTIN2, TSC2, ANKRD52, RIPK3,
TGFBRAP1, SNTA1, OR2B6, GRAMD1B, CA6, LRRC71, FBXO42, AKR1B1, HECTD1, UNC80, TEP1, TAF3, USP15, VIPR1, MED16, VIPAS39, SLC71A2, DPM2, EIF4E2, KIF2A, HUS1B, LEMD3, CBFB, FAM216A, CABIN1,
LCOR, TOR1A, SLC10A4, CCDC6, IFITM1, TADA2B, BRAP, CYP1B1, STRA8, NPRL2, CREB5, PKIB, NRTN, ATG9A, PGLYRP2, TAP1, SLC10A1, CEP43, OTUD7B, HMBS, LZIC, NAGA, TRIP10, HACL2, HAND1,
ATF1, TAS1R1, COP1, SMARCC1, UBXN6, SELENOT, UGP2, DIPK2A, KLHL33, OR2T35, ZSWIM2, SH3GL1, KIF3A, MICOS13, ORAI3, ADAM22, IRF1, PTAR1, KLK12, KCNE1, ZNF219, CTXN1, KMT2E, SCAPER, SLC1A5,
KHDC1, ANKS4B, DEFA5, EPB41, OR10V1, ISLR2, SRRD, ZNF541, RPRML, PNMT, PITPNM2, BTBD18, SEC14L6, SNRPA, ZFP36, S100A6, BMP8B, BEND3, APBB1IP, FSCN1, GIT2, FAM163A, KLRB1, FKBPL, RNF38,
SUCNR1, ENOSF1, GADD45GIP1, FBXW10, C14orf93, ZNRF4, NKAIN1, PMM2, PLCB3, TLR1, MPIG6B, FXR2, DBP, GAN, RMI2, DDI2, MINDY1, ATP1B3, FAM20C, CMTM4, STEEP1, DIDO1, TMEM235, LGALS3BP, NECTIN2,
KIFBP, FSD2, RNASEH2A, S100A1, NXPH2, BLVRA, NKX1-2, GEM, HACL1, HMGN1, PGM3, GFOD2, GATB, FOXK1, EIF4ENIF1, GNG5, OR7G1, RAB13, CNTNAP3, RAB3IP, RPL3L, FEM1A, TJP3, TMEM208, QSOX1,
FKBP10, HERPUD1, GPR62, OTP, FICD, BLTP2, APOA5, YTHDF2, SLCO2A1, CMYA5, TLCD3B, TCP11L2, POLG, RERG, IWS1, DPH1, CDK8, PZP, CCDC78, TADA1, PET117, GNPTAB, HMGB4, GAS2, IQSEC1,
TSR3, TRAFD1, HORMAD1, SMG9, HPCAL4, CLDN6, NMNAT1, VRTN, ELAC1, ARMC1, RANBP3, TBC1D31, ANKRD28, SLC7A1, ICAM5, DAPK1, TNFRSF13B, PRR14, MDH1B, SLC38A1, PIGS, RBM12, FHL5, ADAT2, MAP2K6,
OSBP2, FKBP1A, COX10, TPRG1L, SELENOI, OR8U1, OTUD1, FBXO31, SAA4, HLA-B, CNKSR1, CYP2S1, HDGFL2, DOLK, DMXL1, CAPN3, CATSPERT, KREMEN1, OR51A4, MLLT3, ZMYND8, STRIP1, FRMD3, ATP5PF, TRMT61A,
RASAL1, PNPLA7, EED, IGF1R, CAB39, GATC, COG5, PTGDR, DNAJB4, LIN54, GLT6D1, DENND1C, TMEM131, PBXIP1, SSBP2, PYM1, PLPPR3, SS18L1, MTMR12, LRRC37B, SLFN13, PRAMEF14, MAP3K10, STT3A, KCNK7,
TRAF2, PPEF2, POU2F1, CSDE1, APPBP2, RNASE12, COG4, ANGPT1, RB1, UPK1A, VPS53, EOGT, AMBRA1, DPY19L4, SUPT3H, COL17A1, PDS5A, TRAPPC13, ZNF800, PPCS, POC1A, PACSIN3, PLEK, SLC22A6, AADAC,
RAD51B, DEFB134, ZBTB47, HNRNPA2B1, GPR148, CD38, ARL8B, AANAT, EGFL6, TEDC2, PIWIL1, LHX5, EVPL, PIGU, FCN2, CD2BP2, DUSP6, SPATA2L, TXNDC12, GTF3C6, STAG2, DOCK11, YBX2, CERS2, HECTD2,
CCDC157, IDE, MCRIP2, TRMT6, HEMK2, GSDMB, WASHC5, DQX1, WIPF2, TADA3, C9orf43, RBM33, PIP4K2C, BORCS7, SYAP1, DHCR7, PCARE, ALG6, PI4KB, SFXN3, NR2C2, CARM1, SCN8A, DRAP1, LIX1,
CSF1, VPS29, ALDH4A1, MORF4L1, CCKAR, PPOX, SLC7A5, TAF6L, TAF5L, GRM4, EYA2, REL, SDHAF2, CYP19A1, COA3, DHODH, ZNF641, INPP5B, CRH, MED23, CAMK2B, ZBTB40, JTB, PDE4A, TEF,
PRKRIP1, SIAH2, TAB1, RNF223, PRKG2, KLHL17, FHOD1, TOB2, GSTA5, MYO18A, TRIP4, MAB21L2, RNASE13, ZNF322, TESC, NOL4, P2RY11, ZNF513, SV2A, OR2K2, CPNE1, SCAND1, RALGDS, LENEP, HEYL,
CCL22, TMEM41B, MPZL1, ZRANB1, ISM1, NDUFAF3, WNT4, RBM15, RBP1, WFDC12, MTHFD1

Gene set: L363
Plasma Cell Myeloma cell line (Cancer Dependency Map)
Link: https://depmap.org/portal/cell_line/ACH-000183
